Transcription factor: ZNF527 (zinc finger protein 527)
Species: Homo sapiens
Database: ChEA3 tissue library, colon
Content: genes co-expressed with the factor in samples of this tissue

Co-expressed genes (300):
ZNF26, FAM228B, HNRNPA1P54, SLC35E3, ZNF850, RP11-307A17.2, SSTR2, CCDC122, PGBD4, SAG, RPS6KA5, NPFFR1, INTU, ZNF445, MTO1, KCNB1, ZBTB8B, ZNF382, CLN5, PKD1L2, CYB5R5, ZNF891, RP11-169L17.3, YWHAQP5, ZNF562,
USP8, KIF6, KLRD1, WTIP, ZSCAN30, TTC7B, KYNU, ASB3, ZNF8, FAM227A, WDR31, OLA1P3, TMEM192, DENND2C, HELB, MCF2L2, MYLK3, KIR3DX1, ZNF793, HTN1, ZNF506, MLANA, RILPL1, CACNA1A, CCDC125,
ZNF419, TCF23, CFAP74, WDPCP, C2orf81, FRK, ZNF667, ADGRD2, P2RX5-TAX1BP3, POU5F2, ZNF383, SHISA9, ADAM32, FAM241A, GALR1, ATXN3, CCDC144A, KCNA7, SLC36A2, TMEM212, FTO, RP5-1000K24.2, CYP4F8, FAM221A, NANOG,
MORN3, CEACAM22P, CFAP251, AL023806.1, ZNF726, TSPAN10, CSPG4P12, AC110926.4, KCNG4, HTN3, ZNF554, SCD5, ZNF713, TRMT9B, SCAND2P, TOGARAM2, CIMIP5, SFXN2, SEC14L6, LIN28A, ZNF426, FGF13, SLC19A4P, CACNG8, TCTN1,
PLEKHD1, TMC2, ZBTB8A, MTRFR, CFAP97D1, UNC80, CCDC30, AGO3, KIAA1328, SLC7A14, RPAP2, STK33, PCDHA4, TERB1, MPV17L, ADAMTSL3, TRIM73, ZFP14, RP11-586D19.1, DRC8, SRD5A1, LDHAL6CP, CYP1A2, CRX, CFAP221,
LCLAT1, ZNF774, RAD51D, MIPOL1, ZKSCAN3, PLEKHA5, ORC4, ZNF670-ZNF695, TRIM72, CFAP107, ODF2L, EYS, ACBD7, RHD, AP4S1, EFCAB6, TMEM116, AP006285.1, AP006285.2, PCDHGA8, FRRS1L, ZNF766, NEDD4, ZDHHC15, ZNF99,
ZNF765, ZNF675, SLC1A6, OR7D2, RNF115, PLA2G2C, OPA3, TNFRSF9, SLC4A5, TMEM78, FAM153CP, FBXO48, SLC4A8, CCL16, C8orf34, DMC1, RP1-34L19.1, CFAP69, OPRM1, RP11-624J6.2, ZNF225, CYSLTR1, NME7, ZNF431, CTD-2554C21.2,
UNC13C, AS3MT, ZNF37BP, ASB18, ZNF716, ZNF470, GLB1L3, KIAA2012, SLC27A5, MORC4, WHAMMP2, CNKSR3, ZFP42, CCDC38, ZNF347, LYRM4, PCDHA9, CYP3A43, PDE6A, XRCC2, CA5A, DNAL1, GPALPP1, TCAF2, C2orf92,
CA5B, SPATA6L, ZFP82, CSMD3, ARL10, SLFN12L, METTL21A, TEX9, ZNF480, GABPB2, ATP6V0A2, CYP46A1, GTF2IP7, GRM6, ZNF788P, SCRG1, ZNF268, TMEM45A, ACOXL, PARP15, ZNF843, MAB21L3, PUS7L, RP11-809N15.3, TYW5,
GTF2IP11, CHST12, SVOP, PPP5D1P, AP003068.18, VWA5B1, CA6, ZNF101, BEND2, METTL8, CFLAR, GPR82, RP11-74M13.4, CYP27C1, RP11-386I23.1, PXMP4, ST8SIA5, ZNF493, CTB-167G5.6, RBM22P2, SMAD2, RP11-231P20.2, LRCH3, ZNF791, TMEM213,
ORAI2, ZNF333, GVQW1, RP11-77H9.1, ASPA, CEP89, RIPPLY3, C5AR2, GADL1, BSND, SLC36A3, PRND, WHAMMP3, ZNF665, AC008072.1, SV2B, RP11-111M22.2, RNF222, HRH4, TIGD1, FBXO15, MAS1, SLC26A8, NRDE2, KAT7,
L3MBTL4, LYRM7, ERVW-1, KCNJ14, CNR2, NEK5, CATSPERG, SPTLC3, CNDP1, CTD-2521M24.4, MGAT4C, TPTE2P2, AP002962.1, SCLY, NIFKP4, RP1L1, TMPRSS11B, HNRNPA1P40, CEP43, PAAF1, ICA1L, CFAP92, IQCF3, PDE11A, CCDC27
